SH3YL1 (Homo sapiens): relations recorded in curated interaction databases

SH3YL1 interacts with AR (BioGRID) [PMID 26305679]; BAG3 (BioGRID) [PMID 23824909]; ERRFI1 (BioGRID) [PMID 20351267]; GFAP (IntAct/BioGRID/HPRD) [PMID 16189514, 25416956]; HELZ (BioGRID) [PMID 12615363]; HNRNPL (BioGRID) [PMID 28611215]; KHDRBS1 (BioGRID) [PMID 22745667]; PIK3C2B (IntAct/BioGRID) [PMID 28514442, 33961781]; SH3D19 (IntAct/BioGRID/HPRD) [PMID 12615363, 25416956, 28514442, 32296183, 33961781]; SYNJ1 (IntAct) [PMID 35914814]; VIM (IntAct/BioGRID/HPRD) [PMID 16169070]; VPS37B (IntAct/BioGRID) [PMID 21516116, 25416956, 31492760, 32296183]; ZBTB7B (IntAct/BioGRID) [PMID 25416956].